esophagus squamous cell carcinoma
Caenorhabditis elegans, Alliance of Genome Resources disease annotations

An esophageal carcinoma that derives from epithelial squamous cells located in the esophagus.

Identifier: DOID:3748
Synonyms: esophageal squamous cell carcinoma; oesophagus squamous cell carcinoma; SCC of esophagus; SCC of oesophagus; squamous cell carcinoma of esophagus
Parent terms: is a esophageal carcinoma; is a squamous cell carcinoma; is a Aerodigestive Tract Squamous Cell Carcinoma
Evidence codes: IEA electronic annotation

Associated genes (124):
- aat-1 (Large neutral amino acids transporter small subunit 1): marker via orthology, IEA based on SLC7A5 (Hsa)
- aat-2 (Amino Acid Transporter): marker via orthology, IEA based on SLC7A5 (Hsa)
- aat-3 (Large neutral amino acids transporter small subunit 1): marker via orthology, IEA based on SLC7A5 (Hsa)
- acr-10 (AcetylCholine Receptor): implicated via orthology, IEA based on CHRNA7 (Hsa) | marker via orthology, IEA based on CHRNA7 (Hsa)
- acr-11 (AcetylCholine Receptor): marker via orthology, IEA based on CHRNA7 (Hsa) | implicated via orthology, IEA based on CHRNA7 (Hsa)
- acr-14 (AcetylCholine Receptor): marker via orthology, IEA based on CHRNA7 (Hsa) | implicated via orthology, IEA based on CHRNA7 (Hsa)
- acr-15 (Acetylcholine receptor subunit alpha-type acr-15): marker via orthology, IEA based on CHRNA7 (Hsa) | implicated via orthology, IEA based on CHRNA7 (Hsa)
- acr-16 (Acetylcholine receptor subunit alpha-type acr-16): marker via orthology, IEA based on CHRNA7 (Hsa) | implicated via orthology, IEA based on CHRNA7 (Hsa)
- acr-19 (AcetylCholine Receptor): marker via orthology, IEA based on CHRNA7 (Hsa) | implicated via orthology, IEA based on CHRNA7 (Hsa)
- acr-25 (AcetylCholine Receptor): implicated via orthology, IEA based on CHRNA7 (Hsa) | marker via orthology, IEA based on CHRNA7 (Hsa)
- acr-3 (Acetylcholine receptor subunit beta-type acr-3): marker via orthology, IEA based on CHRNB4 (Hsa)
- acr-7 (Acetylcholine receptor subunit alpha-type acr-7): marker via orthology, IEA based on CHRNA7 (Hsa) | implicated via orthology, IEA based on CHRNA7 (Hsa)
- acr-8 (AcetylCholine Receptor): marker via orthology, IEA based on CHRNA5 (Hsa) | implicated via orthology, IEA based on CHRNA5 (Hsa)
- acr-9 (AcetylCholine Receptor): marker via orthology, IEA based on CHRNA7 (Hsa) | implicated via orthology, IEA based on CHRNA7 (Hsa)
- agt-1 (Methylated-DNA--protein-cysteine methyltransferase): implicated via orthology, IEA based on MGMT (Hsa)
- akt-1 (Serine/threonine-protein kinase akt-1): marker via orthology, IEA based on AKT1 (Hsa)
- akt-2 (Serine/threonine-protein kinase akt-2): marker via orthology, IEA based on AKT1 (Hsa)
- atm-1 (Serine/threonine-protein kinase ATM): marker via orthology, IEA based on ATM (Hsa)
- brc-1 (Breast cancer type 1 susceptibility protein homolog;RING-type E3 ubiquitin transferase BRCA1): implicated via orthology, IEA based on BRCA1 (Hsa)
- C18H7.4 (Tyrosine-protein kinase): implicated via orthology, IEA based on FES (Hsa)
- C25A8.5 (Tyrosine-protein kinase): implicated via orthology, IEA based on FES (Hsa)
- C35E7.10 (Tyrosine-protein kinase): implicated via orthology, IEA based on FES (Hsa)
- C55C3.4 (Tyrosine-protein kinase): implicated via orthology, IEA based on FES (Hsa)
- cah-5 (Putative carbonic anhydrase 5): marker via orthology, IEA based on CA12 (Hsa)
- cdh-4 (Cadherin-4): implicated via orthology, IEA based on FAT1 (Hsa)
- cec-1 (Chromo domain-containing protein cec-1): marker via orthology, IEA based on CBX8 (Hsa)
- ced-3 (Cell death protein 3 subunit p17): marker via orthology, IEA based on CASP8 (Hsa)
- ceh-20 (Homeobox protein ceh-20): marker via orthology, IEA based on PBX3 (Hsa)
- ceh-40 (Homeobox protein ceh-40): marker via orthology, IEA based on PBX3 (Hsa)
- ceh-60 (Homeobox protein ceh-60): marker via orthology, IEA based on PBX3 (Hsa)
- crt-1 (Calreticulin): implicated via orthology, IEA based on CALR (Hsa)
- csp-3 (Non-catalytic caspase homolog csp-3): marker via orthology, IEA based on CASP8 (Hsa)
- cyp-44A1 (putative cytochrome P450 CYP44): implicated via orthology, IEA based on CYP24A1 (Hsa)
- daf-4 (Cell surface receptor daf-4;Serine/threonine-protein kinase receptor;receptor protein serine/threonine kinase): implicated via orthology, IEA based on TGFBR2 (Hsa)
- dbl-1 (Protein dbl-1): marker via orthology, IEA based on BMP6 (Hsa)
- DC2.5 (DeHydrogenases, Short chain): implicated via orthology, IEA based on WWOX (Hsa)
- dhs-7 (NAD(P)-binding protein): implicated via orthology, IEA based on WWOX (Hsa)
- dhs-8 (SDR family NAD(P)-dependent oxidoreductase): implicated via orthology, IEA based on WWOX (Hsa)
- din-1 (Daf-12-interacting protein 1): implicated via orthology, IEA based on SPEN (Hsa)
- dpf-1 (Dipeptidyl peptidase family member 1): marker via orthology, IEA based on DPP4 (Hsa)
- dpf-2 (Dipeptidyl peptidase family member 2): marker via orthology, IEA based on FAP (Hsa)
- E04F6.15 (DeHydrogenases, Short chain): implicated via orthology, IEA based on WWOX (Hsa)
- eat-2 (Neuronal acetylcholine receptor subunit eat-2): implicated via orthology, IEA based on CHRNA7 (Hsa) | marker via orthology, IEA based on CHRNA7 (Hsa)
- efn-2 (Ephrin RBD domain-containing protein): marker via orthology, IEA based on EFNB2 (Hsa)
- efn-3 (Ephrin RBD domain-containing protein): marker via orthology, IEA based on EFNB2 (Hsa)
- efn-4 (Ephrin-4): marker via orthology, IEA based on EFNB2 (Hsa)
- egl-15 (Myoblast growth factor receptor egl-15;receptor protein-tyrosine kinase): implicated via orthology, IEA based on FGFR4 (Hsa)
- ercc-1 (ERCC1-like central domain-containing protein): marker via orthology, IEA based on ERCC1 (Hsa)
- F23C8.7 (Tyrosine-protein kinase): implicated via orthology, IEA based on FES (Hsa)
- F32A5.8 (DeHydrogenases, Short chain): implicated via orthology, IEA based on WWOX (Hsa)
- F35B3.7 (Leucine-rich repeat-containing protein): implicated via orthology, IEA based on LZTS1 (Hsa)
- F56A4.3 (GST N-terminal domain-containing protein): implicated via orthology, IEA based on GSTP1 (Hsa)
- F56A4.4 (GST N-terminal domain-containing protein): implicated via orthology, IEA based on GSTP1 (Hsa)
- F57B9.8 (Tyrosine-protein kinase): implicated via orthology, IEA based on FES (Hsa)
- F59A3.8 (Tyrosine-protein kinase): implicated via orthology, IEA based on FES (Hsa)
- frk-1 (Fer-related kinase 1): implicated via orthology, IEA based on FES (Hsa)
- frm-1 (Moesin/ezrin/radixin homolog 1): implicated via orthology, IEA based on EPB41L3 (Hsa)
- fubl-1 (K Homology domain-containing protein): marker via orthology, IEA based on FUBP1 (Hsa)
- fubl-2 (K Homology domain-containing protein): marker via orthology, IEA based on FUBP1 (Hsa)
- fubl-3 (K Homology domain-containing protein): marker via orthology, IEA based on FUBP1 (Hsa)
- fubl-4 (K Homology domain-containing protein): marker via orthology, IEA based on FUBP1 (Hsa)
- gap-2 (Ras GTPase-activating protein gap-2): marker via orthology, IEA based on DAB2IP (Hsa)
- glt-4 (Amino acid transporter;Putative sodium-dependent excitatory amino acid transporter glt-4): marker via orthology, IEA based on SLC1A5 (Hsa)
- gpx-3 (Glutathione peroxidase 3): implicated via orthology, IEA based on GPX3 (Hsa)
- gpx-4 (Glutathione peroxidase): implicated via orthology, IEA based on GPX3 (Hsa)
- gpx-5 (Glutathione peroxidase): implicated via orthology, IEA based on GPX3 (Hsa)
- gst-1 (Glutathione S-transferase P): implicated via orthology, IEA based on GSTP1 (Hsa)
- gst-10 (Glutathione S-transferase P 10;glutathione transferase): implicated via orthology, IEA based on GSTM1 (Hsa), GSTP1 (Hsa)
- gst-23 (Glutathione S-transferase): implicated via orthology, IEA based on GSTM1 (Hsa), GSTP1 (Hsa)
- gst-25 (Glutathione S-transferase): implicated via orthology, IEA based on GSTP1 (Hsa)
- gst-41 (glutathione transferase): implicated via orthology, IEA based on GSTP1 (Hsa)
- haf-7 (HAlF transporter (PGP related)): marker via orthology, IEA based on TAP1 (Hsa), TAP2 (Hsa)
- haf-8 (HAlF transporter (PGP related)): marker via orthology, IEA based on TAP1 (Hsa), TAP2 (Hsa)
- idh-2 (Isocitrate dehydrogenase): implicated via orthology, IEA based on IDH2 (Hsa)
- ifd-2 (Intermediate filament protein ifd-2): marker via orthology, IEA based on KRT7 (Hsa)
- jmjd-2 (Lysine-specific demethylase 4): implicated via orthology, IEA based on KDM4C (Hsa) | marker via orthology, IEA based on KDM4C (Hsa)
- jmjd-3.2 (JmjC domain-containing protein): marker via orthology, IEA based on KDM6A (Hsa) | implicated via orthology, IEA based on KDM6A (Hsa)
- jun-1 (BZIP domain-containing protein;Transcription factor jun-1): marker via orthology, IEA based on JUNB (Hsa)
- K03B8.6 (uncharacterized protein): marker via orthology, IEA based on MMP9 (Hsa)
- K10H10.6 (Ketoreductase domain-containing protein): implicated via orthology, IEA based on WWOX (Hsa)
- kin-14 (Tyrosine-protein kinase): implicated via orthology, IEA based on FES (Hsa)
- kin-24 (Tyrosine-protein kinase): implicated via orthology, IEA based on FES (Hsa)
- kin-26 (Tyrosine-protein kinase): implicated via orthology, IEA based on FES (Hsa)
- kin-5 (Tyrosine-protein kinase): implicated via orthology, IEA based on FES (Hsa)
- let-23 (Receptor tyrosine-protein kinase let-23;receptor protein-tyrosine kinase): implicated via orthology, IEA based on ERBB4 (Hsa) | marker via orthology, IEA based on EGFR (Hsa); IEA based on ERBB4 (Hsa)
- M176.9 (Tyrosine-protein kinase): implicated via orthology, IEA based on FES (Hsa)
- mes-2 (Histone-lysine N-methyltransferase mes-2): marker via orthology, IEA based on EZH2 (Hsa)
- mlh-1 (DNA mismatch repair protein S5 domain-containing protein): implicated via orthology, IEA based on MLH1 (Hsa)
- msh-2 (DNA mismatch repair proteins mutS family domain-containing protein): implicated via orthology, IEA based on MSH2 (Hsa)
- odc-1 (Ornithine decarboxylase): implicated via orthology, IEA based on AZIN1 (Hsa)
- pbs-1 (Proteasome subunit beta): marker via orthology, IEA based on PSMB9 (Hsa)
- pcaf-1 (histone acetyltransferase): marker via orthology, IEA based on KAT2B (Hsa)
- pha-4 (Defective pharyngeal development protein 4): implicated via orthology, IEA based on FOXA1 (Hsa)
- ptc-1 (Protein patched homolog 1;SSD domain-containing protein): marker via orthology, IEA based on PTCH1 (Hsa)
- ptc-3 (Protein patched homolog 3): marker via orthology, IEA based on PTCH1 (Hsa)
- R05H5.4 (Tyrosine-protein kinase): implicated via orthology, IEA based on FES (Hsa)
- rbr-2 (Lysine-specific demethylase rbr-2): marker via orthology, IEA based on KDM5B (Hsa)
- rict-1 (RICTOR_N domain-containing protein;Rapamycin-insensitive companion of mTOR domain-containing protein): marker via orthology, IEA based on RICTOR (Hsa) | implicated via orthology, IEA based on RICTOR (Hsa)
- rnt-1 (Runt-related transcription factor rnt-1): marker via orthology, IEA based on RUNX3 (Hsa); IEA based on RUNX2 (Hsa) | implicated via orthology, IEA based on RUNX1 (Hsa)
- set-11 (SET domain-containing protein): marker via orthology, IEA based on EHMT1 (Hsa); IEA based on EHMT1 (Hsa), EHMT2 (Hsa)
- set-16 (PHD-type domain-containing protein): marker via orthology, IEA based on KMT2D (Hsa) | implicated via orthology, IEA based on KMT2C (Hsa), KMT2D (Hsa)
- set-28 (SET domain-containing protein): marker via orthology, IEA based on SETD5 (Hsa)
- set-9 (Histone-lysine N-methyltransferase set-9): marker via orthology, IEA based on SETD5 (Hsa)
- spe-54 (Tyrosine-protein phosphatase domain-containing protein): implicated via orthology, IEA based on PTPRT (Hsa)
- ssu-1 (Sulfotransferase ssu-1): implicated via orthology, IEA based on SULT1A1 (Hsa)
- T06C10.3 (Tyrosine-protein kinase): implicated via orthology, IEA based on FES (Hsa)
- T13H5.8 (Lipid scramblase CLPTM1L): implicated via orthology, IEA based on CLPTM1L (Hsa) | marker via orthology, IEA based on CLPTM1L (Hsa)
- T21G5.1 (Tyrosine-protein kinase): implicated via orthology, IEA based on FES (Hsa)
- T25B9.4 (Tyrosine-protein kinase): implicated via orthology, IEA based on FES (Hsa)
- tcab-1 (WD_REPEATS_REGION domain-containing protein): marker via orthology, IEA based on WRAP53 (Hsa)
- trt-1 (Telomerase reverse transcriptase): implicated via orthology, IEA based on TERT (Hsa)
- unc-38 (Acetylcholine receptor subunit alpha-type unc-38): implicated via orthology, IEA based on CHRNA5 (Hsa) | marker via orthology, IEA based on CHRNA5 (Hsa)
- unc-40 (Netrin receptor unc-40): implicated via orthology, IEA based on DCC (Hsa)
- unc-63 (Acetylcholine receptor subunit alpha-type unc-63): marker via orthology, IEA based on CHRNA5 (Hsa) | implicated via orthology, IEA based on CHRNA5 (Hsa)
- utx-1 (JmjC domain-containing protein): implicated via orthology, IEA based on KDM6A (Hsa) | marker via orthology, IEA based on KDM6A (Hsa)
- vab-1 (Ephrin receptor 1): marker via orthology, IEA based on EPHB4 (Hsa)
- vab-2 (Ephrin RBD domain-containing protein): marker via orthology, IEA based on EFNB2 (Hsa)
- xpo-1 (Exportin-1 C-terminal domain-containing protein;Importin N-terminal domain-containing protein): marker via orthology, IEA based on XPO1 (Hsa)
- Y116A8C.24 (Tyrosine-protein kinase): implicated via orthology, IEA based on FES (Hsa)
- Y43C5B.2 (Tyrosine-protein kinase): implicated via orthology, IEA based on FES (Hsa)
- Y45G12C.3 (GST N-terminal domain-containing protein): implicated via orthology, IEA based on GSTP1 (Hsa)
- ZC581.7 (Tyrosine-protein kinase): implicated via orthology, IEA based on FES (Hsa)
- ZK622.1 (Tyrosine-protein kinase): implicated via orthology, IEA based on FES (Hsa)
- zmp-5 (Peptidase metallopeptidase domain-containing protein): marker via orthology, IEA based on MMP14 (Hsa), MMP2 (Hsa)
